microRNA set: Grb2-EGFR complex (GO:0070436)
Species: Rattus norvegicus
Database: miEAA, GO Annotations indirect mature

microRNAs (1):
rno-miR-19b-3p
